Organism: Homo sapiens
Source: DSigDB
Evidence: PubChem bioassay activity

Targets (4):
- HTR1A (5-hydroxytryptamine receptor 1A)
- HTR2A (5-hydroxytryptamine receptor 2A)
- HTR2C (5-hydroxytryptamine receptor 2C)
- HTR7 (5-hydroxytryptamine receptor 7)

Compound: Cyamemazine
